endopeptidase activity
Candida albicans SC5314, Gene Ontology annotations

Catalysis of the hydrolysis of internal, alpha-peptide bonds in a polypeptide chain.

Identifier: GO:0004175
Parent terms: is a peptidase activity
Child terms with annotated genes: aspartic-type endopeptidase activity (17); cysteine-type endopeptidase activity (5); metalloendopeptidase activity (14); serine-type endopeptidase activity (16); threonine-type endopeptidase activity (4)
Aspect: molecular function
Evidence codes: IBA biological aspect of ancestor; IDA direct assay; IEA electronic annotation; NAS non-traceable author statement

Genes annotated directly (5):
- APR1 (proteinase A): enables, IDA PMID:1465116; IDA PMID:9084153
- CAALFM_C210050WA (ubiquitin-specific protease): enables, IEA
- CAALFM_C703860WA (proteinase B): enables, IEA
- KEX2 (kexin): enables, IEA
- YIM1 (Yim1p): enables, NAS PMID:15273122

Genes annotated directly: enables, IBA (5):
- IMP1 (endopeptidase catalytic subunit)
- IMP2 (endopeptidase catalytic subunit)
- PRE2 (proteasome core particle subunit beta 5)
- PRE3 (proteasome core particle subunit beta 1)
- PUP1 (proteasome core particle subunit beta 2)

Further genes annotated to more specific terms (48):
- AFG3 (AAA family ATPase)
- AXL1 (Axl1p)
- CAALFM_C200700WA (m-AAA protease subunit)
- CAALFM_C206950CA (putative metalloprotease)
- CAALFM_C301670WA (uncharacterized protein)
- CAALFM_C302030WA (rhomboid protease)
- CAALFM_C305360CA (uncharacterized protein)
- CAALFM_C601470WA (uncharacterized protein)
- CAALFM_C701950WA (putative rhomboid protease)
- CAALFM_CR00650WA (uncharacterized protein)
- CAALFM_CR00660WA (uncharacterized protein)
- CAALFM_CR00990WA (signal peptidase complex catalytic subunit)
- CAALFM_CR03220CA (cysteine protease)
- COR1
- CYM1 (Cym1p)
- DAP2 (Dap2p)
- DDI1 (Ddi1p)
- ESP1 (separase)
- FGR10 (Fgr10p)
- GPI8 (GPI-anchor transamidase)
- MAS1 (Mas1p)
- MCA1 (Ca(2+)-dependent cysteine protease)
- NMA111 (Nma111p)
- OCT1
- OMA1
- PIM1 (ATP-dependent Lon protease)
- PRB1 (Prb1p)
- PRD1 (metalloendopeptidase)
- RBD1 (Rbd1p)
- RCE1 (CAAX prenyl protease)
- RIM13 (Rim13p)
- SAP1 (aspartyl protease SAP1)
- SAP10 (aspartyl protease SAP10)
- SAP2 (Sap2p)
- SAP3 (aspartyl protease SAP3)
- SAP30 (aspartyl protease SAP30)
- SAP4 (Sap4p)
- SAP5 (Sap5p)
- SAP6 (aspartyl protease SAP6)
- SAP7 (Sap7p)
- SAP8 (Sap8p)
- SAP9 (aspartyl protease)
- SAP98 (Sap98p)
- SAP99 (Sap99p)
- STE23 (metalloendopeptidase)
- STE24 (zinc metalloprotease)
- YME1 (i-AAA protease)
- YPS7 (putative aspartic endopeptidase)
